Set: The NLRP3 inflammasome
Species: Homo sapiens
Database: Harmonizome dataset Reactome Pathways 2024
Link: https://reactome.org/PathwayBrowser/#/R-HSA-844456
Set type: pathway
Association: protein-pathway associations from curated pathways
Measurement: association by literature curation

Genes (16):
- APP (amyloid beta precursor protein)
- CASP1 (caspase 1)
- HMOX1 (heme oxygenase 1)
- HSP90AB1 (heat shock protein 90 alpha family class B member 1)
- MEFV (MEFV innate immunity regulator, pyrin)
- NFKB1 (nuclear factor kappa B subunit 1)
- NFKB2 (nuclear factor kappa B subunit 2)
- NLRP3 (NLR family pyrin domain containing 3)
- P2RX7 (purinergic receptor P2X 7)
- PANX1 (pannexin 1)
- PSTPIP1 (proline-serine-threonine phosphatase interacting protein 1)
- PYCARD (PYD and CARD domain containing)
- RELA (RELA proto-oncogene, NF-kB subunit)
- SUGT1 (SGT1 assembly cochaperone of MIS12 kinetochore complex)
- TXN (thioredoxin)
- TXNIP (thioredoxin interacting protein)
